cfa-miR-99a
Canis lupus familiaris, miRDB v6.0

Method: targets predicted by MirTarget, scored from 50 to 100; a score above 80 is most likely real

Predicted targets, score 80 to 90 (5):
- AP1AR (adaptor related protein complex 1 associated regulatory protein)
- HS3ST2 (heparan sulfate-glucosamine 3-sulfotransferase 2)
- ITFG2 (integrin alpha FG-GAP repeat containing 2)
- LOC489516 (heparan sulfate glucosamine 3-O-sulfotransferase 3B1)
- SMARCA5 (SWI/SNF related, matrix associated, actin dependent regulator of chromatin, subfamily a, member 5)

Predicted targets, score 90 to 100 (2):
SEH1L ZZEF1

Transcript models since retired from RefSeq, score 80 or more (5):
- XM_005630067
- XM_005630068
- XM_014108522
- XM_014113241
- XM_014122446
